# arrhythmogenic right ventricular cardiomyopathy

Organism: Homo sapiens
Source: Rat Genome Database disease ontology annotations
Evidence codes: IAGP association of genotype and phenotype; IDA direct assay; IEP expression pattern; IMP mutant phenotype; ISO sequence orthology; ISS sequence or structural similarity

An intrinsic cardiomyopathy that is characterized by hypokinetic areas involving the free wall of the right ventricle, with fibrofatty replacement of the right ventricular myocardium, with associated arrhythmias originating in the right ventricle and limited or no involvement of the left ventricle.

Genes annotated directly (45):
- ACTN2 (actinin alpha 2): IAGP PMID:11078270
- ALPK3 (alpha kinase 3): IAGP from ClinVar PMID:21441111; IAGP from ClinVar PMID:25741868
- BAG3 (BAG cochaperone 3): IAGP from ClinVar PMID:21898660
- CDH2 (cadherin 2): IAGP from ClinVar PMID:25741868; IAGP PMID:28280076; IAGP PMID:28326674
- CRADD (CARD and death domain containing adaptor protein): IAGP from ClinVar PMID:25741868
- DES (desmin): IAGP from ClinVar PMID:24033266; IAGP from ClinVar PMID:25741868; IAGP PMID:29212896; 1 more
- DMD (dystrophin): IAGP from ClinVar PMID:25741868
- DSC2 (desmocollin 2): IAGP from ClinVar; IAGP from ClinVar PMID:16199547; IAGP from ClinVar PMID:17576681; 23 more | susceptibility, IAGP PMID:25497880
- DSCAS (DSC1/DSC2 antisense RNA): IAGP from ClinVar PMID:25741868
- DSG2 (desmoglein 2): IAGP from ClinVar; IAGP from ClinVar PMID:12586364; IAGP from ClinVar PMID:16199547; 20 more | ameliorates, ISO PMID:32376797 | severity, IDA PMID:30239670 | susceptibility, IAGP PMID:30454721
- DSG2-AS1 (DSG2 antisense RNA 1): IAGP from ClinVar; IAGP from ClinVar PMID:20864495; IAGP from ClinVar PMID:24033266; 2 more
- DSP (desmoplakin): IAGP from ClinVar; IAGP from ClinVar PMID:10594734; IAGP from ClinVar PMID:11063735; 18 more
- DSP-AS1 (DSP antisense RNA 1): IAGP from ClinVar
- FLNC (filamin C): IAGP from ClinVar PMID:25741868
- GJA1 (gap junction protein alpha 1): IEP PMID:23178689; IEP PMID:26850880; ISO PMID:27412010
- IL6R (interleukin 6 receptor): IEP PMID:21859801
- JUP (junction plakoglobin): IAGP from ClinVar PMID:24033266; IAGP from ClinVar PMID:25741868; IEP PMID:23178689
- KCNE1 (potassium voltage-gated channel subfamily E regulatory subunit 1): IAGP from ClinVar PMID:25741868
- LAMA4 (laminin subunit alpha 4): IAGP from ClinVar PMID:25741868
- LMNA (lamin A/C): IAGP from ClinVar PMID:22224630; IAGP from ClinVar PMID:24033266; IAGP from ClinVar PMID:25741868; 1 more
- LOC126861898: IAGP from ClinVar PMID:24033266
- LOC130062340: IAGP from ClinVar PMID:25741868
- MIR130A (microRNA 130a): ISO PMID:27834139
- MIR320A (microRNA 320a): IEP PMID:28684747
- MYBPC3 (myosin binding protein C3): IAGP from ClinVar PMID:11499719; IAGP from ClinVar PMID:15519027
- MYH6 (myosin heavy chain 6): IAGP from ClinVar PMID:16199547; IAGP from ClinVar PMID:25741868
- MYH7 (myosin heavy chain 7): IAGP from ClinVar; IAGP from ClinVar PMID:10024460; IAGP from ClinVar PMID:21310275; 1 more
- MYL2 (myosin light chain 2): IAGP from ClinVar PMID:23861362
- MYOM1 (myomesin 1): IAGP from ClinVar PMID:28492532
- PDLIM3 (PDZ and LIM domain 3): ISS from MouseDO
- PKP2 (plakophilin 2): IAGP from ClinVar; IAGP from ClinVar PMID:15489853; IAGP PMID:15489853; 29 more
- PPP1R13L (protein phosphatase 1 regulatory subunit 13 like): ISS from MouseDO
- PRDM16 (PR/SET domain 16): IAGP from ClinVar PMID:25741868
- PTPN11 (protein tyrosine phosphatase non-receptor type 11): IAGP from ClinVar PMID:25741868
- RBM20 (RNA binding motif protein 20): IAGP from ClinVar PMID:25741868
- RYR2 (ryanodine receptor 2): IAGP from ClinVar PMID:12093772; IAGP from ClinVar PMID:24981977; IAGP from ClinVar PMID:25637381; 2 more | susceptibility, IAGP PMID:11159936
- SCN5A (sodium voltage-gated channel alpha subunit 5): IAGP from ClinVar PMID:10973849; IAGP from ClinVar PMID:12354768; IAGP from ClinVar PMID:14523039; 4 more
- SDHA (succinate dehydrogenase complex flavoprotein subunit A): IAGP from ClinVar PMID:25394176
- SHOC2 (SHOC2 leucine rich repeat scaffold protein): IAGP from ClinVar PMID:25741868
- SOS1 (SOS Ras/Rac guanine nucleotide exchange factor 1): IAGP from ClinVar PMID:17143282
- TGFB3 (transforming growth factor beta 3): IAGP from ClinVar PMID:25741868; IAGP PMID:7951245
- TMEM43 (transmembrane protein 43): IAGP PMID:10631146; IAGP from ClinVar PMID:25741868
- TMPO (thymopoietin): IAGP from ClinVar PMID:23861362
- TRPM4 (transient receptor potential cation channel subfamily M member 4): IAGP from ClinVar PMID:25741868
- TTN (titin): IAGP from ClinVar PMID:23396983; IAGP from ClinVar PMID:23861362; IAGP from ClinVar PMID:25741868

Further genes annotated to more specific terms (20):
- ANK2 (ankyrin 2)
- CALM1 (calmodulin 1)
- CASQ2 (calsequestrin 2)
- CHCHD10 (coiled-coil-helix-coiled-coil-helix domain containing 10)
- CTNNA3 (catenin alpha 3)
- DYNC2H1 (dynein cytoplasmic 2 heavy chain 1)
- FPGT-TNNI3K (FPGT-TNNI3K readthrough)
- LDB3 (LIM domain binding 3)
- LOC126806067
- LOC126806068
- OBSCN (obscurin, cytoskeletal calmodulin and titin-interacting RhoGEF)
- PLEC (plectin)
- PPP1R3A (protein phosphatase 1 regulatory subunit 3A)
- PRKAR1A (protein kinase cAMP-dependent type I regulatory subunit alpha)
- RPSA (ribosomal protein SA)
- RSRP1 (arginine and serine rich protein 1)
- SFTPC (surfactant protein C)
- TRDN (triadin)
- TRDN-AS1 (TRDN antisense RNA 1)
- TUBB3 (tubulin beta 3 class III)

Identifier: DOID:0050431
Synonyms: Arrhythmogenic Right Ventricular Cardiomyopathy Dysplasia; Arrhythmogenic Right Ventricular Dysplasia; ARVC; ARVD; ARVD-C; CARDIOMYOPATHY, ARVC
Parent terms: is a intrinsic cardiomyopathy; is a congenital heart disease
Child terms with annotated genes: catecholaminergic polymorphic ventricular tachycardia 1 (13); myofibrillar myopathy 1 (5); Naxos disease (3); arrhythmogenic right ventricular dysplasia 14 (2); arrhythmogenic right ventricular dysplasia 1 (6); arrhythmogenic right ventricular dysplasia 5 (2); arrhythmogenic right ventricular dysplasia 8 (2); arrhythmogenic right ventricular dysplasia 9 (9); arrhythmogenic right ventricular dysplasia 10 (5); arrhythmogenic right ventricular dysplasia 11 (1); arrhythmogenic right ventricular dysplasia 12 (1); arrhythmogenic right ventricular dysplasia 13 (1)
